Organism: Candida albicans SC5314
Source: Gene Ontology annotations
Aspect: biological process
Evidence codes: IBA biological aspect of ancestor; IEA electronic annotation

Genes annotated directly (1):
- CAALFM_C301280WA (uncharacterized protein): acts upstream of or within, IEA | involved in, IBA

GO term: cytokinin biosynthetic process
The chemical reactions and pathways resulting in the formation of cytokinins, a class of adenine-derived compounds that can function in plants as growth regulators.
Identifier: GO:0009691
Synonyms: cytokinin anabolism; cytokinin biosynthesis; cytokinin formation; cytokinin synthesis
Parent terms: is a cytokinin metabolic process; is a hormone biosynthetic process
